Gene list: MP:0002631 abnormal epididymis morphology
Species: Mus musculus
Database: Enrichr library MGI Mammalian Phenotype 2017
Set type: genes associated with a phenotype

Genes (61):
Ash1l, Atp2b1, Bmp8a, Bscl2, Caskin1, Ccdc42, Cdk9, Cdkn1a, Chrnb2, Cyp11a1, Cyp19a1, Dazap1, Dmrtb1, Dpyd, Ebf2, Egfl8, Epha6, Esr1, Foxi1, Fshr, Gata2, Gpr65, Gprc5b, Gpx1, Hexa,
Hexb, Hsd17b4, Inhba, Kcnj3, Kcnj6, Kiss1r, Lamc1, Lgr4, Mei4, Mfge8, Mmachc, Mns1, Psap, Nckap1l, Ncoa2, Pdgfa, Phf19, Ppm1d, Rhcg, Rln1, Ros1, Sh2b1, Slc22a5, Slc4a2, Slc6a14,
Slitrk1, Sox8, Tdrp, THUMPD3-AS1, Tk1, Tst, Ucn3, Vrk1, Vti1a, Xk, Xpa
